# V5L.p

Organism: Caenorhabditis elegans
Source: Alliance of Genome Resources curated wild-type expression

post-embryonic cell of pedigree V5L.p

Genes expressed here (5):
- mab-5 (Homeobox protein mab-5): (L2 larva Ce, RNA in situ) PMID:29108019
- mcm-4 (DNA replication licensing factor mcm-4): (Nematoda Life Stage, immunohistochemistry) PMID:21146520
- pop-1 (Protein pop-1): (Nematoda Life Stage, immunohistochemistry) PMID:11171341
- sox-2 (HMG box domain-containing protein;Transcription factor sox-2): (Nematoda Life Stage, RNA in situ) PMID:26153233
- ztf-6 (Zinc finger protein ztf-6): (L1 larva Ce, in situ reporter) PMID:29301976; (L2 larva Ce, in situ reporter) PMID:29301976

Identifier: WBbt:0007446
Parent terms: is a post-embryonic cell
